Phenotype: abnormal visceral yolk sac physiology
Species: Mus musculus
Database: Mouse Genome Informatics, Mammalian Phenotype annotations of single-gene genotypes
Description: any functional anomaly of the  extraembryonic tissue membrane, formed from the visceral endoderm and the extraembryonic mesoderm, which is located ventral to the embryonic disc and is connected to the presumptive midgut of the embryo; the yolk that it contains is the site of embryonic hematopoiesis and vitelline circulation is involved in early embryonic circulation; it is the origin of the primordial germ cells
Identifier: MP:0020517
Parent terms: is a abnormal extraembryonic tissue physiology

Genes whose perturbation gives this phenotype (1):
- Pagr1a (PAXIP1 associated glutamate rich protein 1A): Pagr1a<tm1Kaig>/Pagr1a<tm1Kaig> PMID:24633704
